cellular response to granulocyte macrophage colony-stimulating factor stimulus
Xenopus laevis, Gene Ontology annotations

Any process that results in a change in state or activity of a cell (in terms of movement, secretion, enzyme production, gene expression, etc.) as a result of a granulocyte macrophage colony-stimulating factor stimulus.

Identifier: GO:0097011
Synonyms: cellular response to GM-CSF stimulus
Parent terms: is a cellular response to cytokine stimulus; is a response to granulocyte macrophage colony-stimulating factor
Aspect: biological process
Evidence codes: ISS sequence or structural similarity

Genes annotated directly (2):
- zfp36l2.L (ZFP36 ring finger protein-like 2 L homeolog): acts upstream of or within, ISS
- zfp36l2.S (ZFP36 ring finger protein-like 2 S homeolog): acts upstream of or within, ISS
